Increased Embryonic Neuroepithelium Apoptosis MP:0012701
Mus musculus, Enrichr library MGI Mammalian Phenotype Level 4 2024

Set type: genes associated with a phenotype
Resource: http://www.informatics.jax.org/

Genes (20):
Ambra1 Aph1a Brd2 Cited2 Daxx Gjc1 HLA-DOA Kat14 Kdm2b Kras Lemd2 Lmo4 Ncstn Nedd4 Pagr1a Pax3 Tcof1 Tulp3 Vcl Vegfa
